# craniosynostosis 2

Organism: Homo sapiens
Source: Alliance of Genome Resources disease annotations
Evidence codes: IAGP association of genotype and phenotype

A craniosynostosis characterized by a highly variable craniosynostosis with frontal bossing, turribrachycephaly and cloverleaf skull anomaly that has material basis in heterozygous mutation in the MSX2 gene on chromosome 5q35.

Associated genes (1):
- MSX2 (msh homeobox 2): implicated, IAGP

Identifier: DOID:0061009
Synonyms: craniosynostosis, Boston-type; craniosynostosis, type 2; craniosynostosis, Warman-type; CRS2; CSB; Warman-Mulliken-Hayward syndrome
Parent terms: is a autosomal dominant disease; is a visual epilepsy; is a syndrome; is a craniosynostosis
